Compound: GSK1487252A
Species: Homo sapiens
Database: Probes & Drugs

Targets (12):
- ROCK1 (Rho associated coiled-coil containing protein kinase 1): inhibitor; biochemical pActivity 6.66
- AKT1 (AKT serine/threonine kinase 1): biochemical pActivity 8.7
- PRKX (protein kinase cAMP-dependent X-linked catalytic subunit): inhibitor; biochemical pActivity 6.23
- AKT3 (AKT serine/threonine kinase 3): biochemical pActivity 8.52
- RPS6KB1 (ribosomal protein S6 kinase B1): inhibitor; biochemical pActivity 6.34
- PKN1 (protein kinase N1): inhibitor; biochemical pActivity 5.68
- PRKACA (protein kinase cAMP-activated catalytic subunit alpha): inhibitor; biochemical pActivity 7.69
- CDC42BPB (CDC42 binding protein kinase beta): inhibitor; biochemical pActivity 5.61
- PRKACB (protein kinase cAMP-activated catalytic subunit beta): inhibitor; biochemical pActivity 7.22
- ROCK2 (Rho associated coiled-coil containing protein kinase 2): inhibitor; biochemical pActivity 6.74
- AKT2 (AKT serine/threonine kinase 2): biochemical pActivity 7.45
- PRKG1 (protein kinase cGMP-dependent 1): inhibitor; biochemical pActivity 7.52
